# compound 4 [PMID: 16495056]

Organism: Homo sapiens
Source: Probes & Drugs

Targets (4):
- CYP2J2 (cytochrome P450 family 2 subfamily J member 2): inhibitor; biochemical pActivity 6.8; cellular pActivity 6.6
- CYP2C9 (cytochrome P450 family 2 subfamily C member 9): biochemical pActivity 4.58
- CYP2B6 (cytochrome P450 family 2 subfamily B member 6): biochemical pActivity 4.55
- CYP3A4 (cytochrome P450 family 3 subfamily A member 4): biochemical pActivity 5.1
